Organism: Caenorhabditis elegans
Source: Gene Ontology annotations
Aspect: cellular component
Evidence codes: IBA biological aspect of ancestor; IDA direct assay

Genes annotated directly (12):
- air-2 (Aurora/IPL1-related protein kinase 2): is active in, IBA | located in, IDA PMID:11050384
- aspm-1 (Calponin-homology (CH) domain-containing protein): located in, IDA PMID:19219036
- bir-1 (Chromosomal passenger complex protein bir-1): is active in, IBA | located in, IDA PMID:10983970
- bmk-1 (Kinesin-like protein): located in, IDA PMID:17580072
- cdc-14 (Tyrosine-protein phosphatase cdc-14): located in, IDA PMID:15247923
- cls-2 (Protein CLASP-2;TOG domain-containing protein): located in, IDA PMID:25866924
- cyk-4 (Rac GTPase-activating protein 1): is active in, IBA | located in, IDA PMID:10871280
- dnc-1 (Dynactin subunit 1;Dynein associated protein domain-containing protein): located in, IDA PMID:9778526
- lem-3 (Ankyrin repeat and LEM domain-containing protein 1 homolog): located in, IDA (existence overlaps meiosis II) PMID:29879106
- lin-5: located in, IDA PMID:19219036
- plk-1 (Serine/threonine-protein kinase plk-1): located in, IDA PMID:10660671
- zen-4 (Kinesin-like protein): located in, IDA PMID:15282614; IDA PMID:9693365

Genes annotated directly: is active in, IBA (5):
air-1, bir-2, ebp-1, ebp-2, ebp-3

Further genes annotated to more specific terms (3):
- csc-1 (Chromosome segregation and cytokinesis defective protein 1)
- car-1 (Protein LSM14 homolog car-1)
- spd-1 (Protein regulator of cytokinesis 1)

GO term: spindle midzone
The area in the center of the spindle where the spindle microtubules from opposite poles overlap.
Identifier: GO:0051233
Synonyms: central spindle; spindle equator
Parent terms: is a cellular anatomical structure; part of spindle
Child terms with annotated genes: mitotic spindle midzone (7); meiotic spindle midzone (1)
